KLF1 (KLF transcription factor 1)
Homo sapiens, ChEA3 tissue library, ovary

Content: genes co-expressed with the factor in samples of this tissue

Co-expressed genes (300):
KRT89P KRT82 RP11-641A6.5 XRCC6P1 KRT90P KRT71 RP11-178C3.1 SNRPCP1 CCDC166 AC073621.2 SPINK6 SEPHS2P1 RP11-339F13.2 TRIM40 TMEM247 KRT128P RP11-775L16.1 LACTBL1 CTD-2319I12.9 KRT85 CT83 RP11-779O18.2 RP11-94D20.1 CTNNA1P1 MAGEB3
CTD-2319I12.3 TBC1D3P6 OR10N1P AC016831.6 SNX33P1 OR10AH1P KRT73 METTL15P3 IFIT1B HAUS6P2 RP11-456N14.6 GALR2 IL17B CGA CCNB1IP1P1 TMEM235 MTCO2P20 XXBAC-BPG111L9.11 AC064853.3 RP11-451H23.2 CLEC20A TSEN15P1 RP11-203F10.1 AK3P4 OR10S1
NPAS4 RP11-758I14.2 PAGE1 GLP2R GTF2F2P2 RP11-641A6.8 PDLIM1P2 GSC2 TRIM10 GPR62 IL20 IGLL4P KRTAP10-10 RP11-20B24.3 DNAJB3P KRT86 RP1-144F13.4 RP11-342M1.6 COX4I1P1 IFNA2 RP11-226F19.1 MAGEB2 RP11-559N14.6 MTCO3P20 FNDC3CP
KRT17 PCSK9 KB-1042C11.1 OTUD1 OSBPL5 IFNA11P SLC6A19 RP11-462B18.3 RP1-172B20.6 BTF3P7 OR8D4 OR1E3 MC5R CABP2 RPL7AP3 SLC25A20P1 OR5S1P SNAPC5P1 EPHA2 TFAMP1 AC026954.6 GAPDHP48 IFNA12P SSTR1 KRT75
RP11-1K3.1 YBX1P5 CSHL1 BEST2 MTCO1P20 AC016831.5 KRT34 TMPOP1 CTAG2 RP11-977G19.10 FRG2FP RP11-431K24.2 RP1-102E24.9 RP11-332P22.2 KRT127P AC004231.7 RP11-278L15.3 OTP AP006288.1 RP11-153F5.2 TULP2 KRT125P CT62 CEACAMP3 CD55
CTC-295J13.3 KRT18P17 MT4 GALNT2 KRT43P IFNA22P ZNF861P RP11-959F10.5 ALPK2 COX6CP18 TBC1D3P5 CIR1P3 RP4-680D5.4 NANOGP6 SH2D2A CHCHD10 SUPT20HL1 AP001331.1 DNAI2 GSG1L2 RP11-564A8.8 AC114814.2 RP11-248E9.7 RP11-3K24.3 SYCN
DDX18P6 H2AJ AC008746.10 CD274 RPL21P13 NIP7P1 MAGEA3 RP1-273P12.1 RP11-849F2.7 MAGEA1 RNASE13 RRM1 GH2 PGGT1BP2 CTB-52I2.3 ASCL5 CA9 NDUFB11 GAL RP11-697E2.6 ADAM5 CTC-441N14.4 OR10B1P PPP1R10P1 SEC61G
CBLL2 C1QTNF6 RNF225 SSU72P6 PRDX4 RASD2 CTC-479C5.6 HCCS MAGEA6 FGFR3P1 RCC2P8 OR8F1P CCDC85B VN2R9P SALL4P1 OSBP2 RP11-298A10.2 PODXL2 IMMP1LP2 RPL23AP42 UXT RFPL4AP3 OR5M14P KRT31 AC140725.8
OR10H1 RP1-66C13.4 DCAF13P2 LL22NC03-80A10.11 ALPI AOC2 GPRC5D DBIL5P CTD-2200P10.1 UBQLN1P1 HMGN1P3 ZNF90P2 AC114812.10 PDHA1 IFNWP2 OR7C2 CTD-2516K3.3 RP11-227H4.1 CKAP2P1 AL591704.9 ADGRA1 MVB12A CTD-2233C11.3 FLYWCH2 AC004057.1
RPS7P2 EPGN NPM1P49 C20orf141 DUSP1 GH1 RPS20P23 ZSCAN10 HTRA2 RP1-32I10.11 PEMT HMG20B RPL23AP75 PRSS56 MYDGF CTC-311G1.2 SPDYE19P IL20RB RPS15AP32 RP11-389C8.1 KRT78 SLC25A1P1 JUNB BECN1P2 CTRB1
RGS2 RP11-347C12.12 BICD1P1 RP11-1259L22.2 TEX46 CTD-2568A17.1 DUSP4 OCEL1 HSD17B8 OR11M1P HNRNPMP2 NAA38 GPR32 IFNA5 FOXC2 RP3-461F17.1 SPMAP1 RP11-101K23.1 AC090505.5 MACROD1 VKORC1 CDA BMP2 SMOC1 KRTAP10-12
PSCA RFPL4B HSD17B10 IRGC RP3-339A18.3 C10orf90 OR6M3P MMD2 HRH3 NANOS2 RP11-793H13.12 MFSD12 TIMM17B HPCAL1 TIMP4 BMP6 IQCF6 CTD-2350C19.5 ADAMTSL4 U82695.5 PLP2 DYNC2I2 KRT77 GADD45B OR10H5
